# Tanespimycin CTD 00003582

Organism: Homo sapiens
Source: Enrichr library DSigDB
Set type: genes related to a drug: targets, kinase assay hits, perturbation signatures and literature links
Resource: http://tanlab.ucdenver.edu/DSigDB/DSigDBv1.0/

Genes (55):
TDP1 GMNN TYMS EGFR ERBB2 HSPA5 HSF1 MMP9 MAPK3 HSP90AB1 PNN HSPA4 BCL2L1 RPS6 ALB HSPA1A CYP3A5 TIMP3 HIF1A TP53 SOD2 FGFR3 CDK4 TNFSF10 CDK8
RB1 AR ESR1 CASP9 CASP8 MAPK1 SERPINB5 HSP90AA1 APAF1 MMP2 MTSS1 ADAMTS1 XIAP RAF1 MCL1 GSK3B CCND1 CDC25C KIT AKT1 ALK FLT3 BCL2 MDM2 NQO1
CDK1 CASP3 NR3C1 COMMD1 MTOR
